# detection of visible light

Organism: Homo sapiens
Source: Harmonizome dataset GO Biological Process Annotations 2025
Set type: biological process
Association: gene-biological process associations from curated gene annotations
Measurement: association by literature curation

The series of events in which a visible light stimulus is received by a cell and converted into a molecular signal. A visible light stimulus is electromagnetic radiation that can be perceived visually by an organism; for organisms lacking a visual system, this can be defined as light with a wavelength within the range 380 to 780 nm. (Gene Ontology, GO_0009584)

Genes (9):
- RHOD (ras homolog family member D)
- MAPRE2 (microtubule associated protein RP/EB family member 2)
- PDE6B (phosphodiesterase 6B)
- GNAT1 (G protein subunit alpha transducin 1)
- GNAQ (G protein subunit alpha q)
- GRM6 (glutamate metabotropic receptor 6)
- GNAT3 (G protein subunit alpha transducin 3)
- GNA11 (G protein subunit alpha 11)
- ABCA4 (ATP binding cassette subfamily A member 4)

Link: http://amigo.geneontology.org/amigo/term/GO:0009584
